StemCell_Ehrchen07_23genes
Homo sapiens, GeneSigDB

Table 1. Genes up-regulated by GC treatment * Genes with known anti-inflammatory functions. †  Facultative value  the signal in control cells was below the detection limit (detection P < .05; Affymetrix MAS 5.1

Tissue: Stem Cell
Study organism: Human
Platform: affy_U133A
Source paper: PMID 17018861, Table11

Genes (20):
- SLC1A3 (solute carrier family 1 member 3)
- AQP9 (aquaporin 9)
- FPR1 (formyl peptide receptor 1)
- FGR (FGR proto-oncogene, Src family tyrosine kinase)
- LILRB1 (leukocyte immunoglobulin like receptor B1)
- IL10 (interleukin 10)
- ADORA3 (adenosine A3 receptor)
- FCAR (Fc alpha receptor)
- GCLC (glutamate-cysteine ligase catalytic subunit)
- C1QA (complement C1q A chain)
- SESN1 (sestrin 1)
- MERTK (MER proto-oncogene, tyrosine kinase)
- MTSS1 (MTSS I-BAR domain containing 1)
- IL1R2 (interleukin 1 receptor type 2)
- CD1D (CD1d molecule)
- MRC1 (mannose receptor C-type 1)
- AKR1B1 (aldo-keto reductase family 1 member B)
- GLO1 (glyoxalase I)
- MFGE8 (milk fat globule EGF and factor V/VIII domain containing)
- CD163 (CD163 molecule)
